# ERVH48-1

Organism: Homo sapiens
Source: Enrichr library lncHUB lncRNA Co-Expression
Set type: genes whose expression correlates most with the named gene across public RNA-seq samples
Resource: https://amp.pharm.mssm.edu/lnchub/

Genes (100):
ZSCAN2, TEAD4, MAD2L2, ZNF600, NOP2, ZNF398, ZNF729, FKBP4, ZSCAN10, SP8, TPRX1, MYBL2, TRIM71, LIN28B, PHC1, VRTN, MSH2, TLE7, ZNF716, NANOG, DPPA5, TNFRSF8, POU5F1B, HESX1, ZNF534,
POU5F1, ZNF296, ORC1, VENTX, TRIM60, C19orf85, DND1, USP44, SLC7A3, NLRP2, WDHD1, CECR2, SPSB2, MBD3L2B, CDX4, FRAT2, L1TD1, UTF1, MSH6, ATAD3B, DNMT3B, NODAL, ZNF723, USP28, DPPA2,
ARGFX, MRS2, GDF3, ZNF492, DCAF4, KLRG2, ZFP42, ARID3B, ZFP57, ZNF676, FBXO36, IGF2BP1, ZIC3, ZYG11A, CDC25A, TRIML2, KLF17, KLF18, TMSB15B, LIN28A, HOXB1, OOEP, DNMT3L, GPR19, KHDC1L,
HELLS, PRR23B, SHPK, NLRP7, DPPA3, VSIG10, HES3, TET1, FOXH1, ZNF589, TRIM64, HYAL4, SEPHS1, DPPA4, CRIPTO, GBX2, ZNF878, SERPINB9, JARID2, PRDM14, NANOGP8, TERF1, SALL4, TRIM75, TRIM64B
